GO term: regulation of motile cilium assembly
Species: Mus musculus
Database: Gene Ontology annotations
Description: Any process that modulates the frequency, rate or extent of motile cilium assembly.
Identifier: GO:1905503
Parent terms: is a regulation of cilium assembly
Regulates: regulates motile cilium assembly
Child terms with annotated genes: negative regulation of motile cilium assembly (1); positive regulation of motile cilium assembly (2)
Aspect: biological process
Evidence codes: ISO sequence orthology

Genes annotated directly (1):
- Rab29 (RAB29, member RAS oncogene family): involved in, ISO

Further genes annotated to more specific terms (3):
Zmynd10, Htt, Rab10
